PMC5838208-12539 2018 285 MOESM2 ESM.xlsx-TSS regions-Extreme High Up Methylated TSS Regions
Homo sapiens, Enrichr library Rummagene signatures

Study: PMC5838208
Set type: gene sets mined from supplementary tables of open-access papers
Resource: https://rummagene.com/

Labelled up (18):
ACOX2, CCDC81, CFAP44, CMYA5, CRHBP, CYP26C1, HTRA4, KRTCAP3, MFSD6L, OXT, PCDHGA6, RHCE, RHD, RSPH10B, RSPH10B2, SCG5, SIAH3, SPACA1
